MIF (macrophage migration inhibitory factor)
Homo sapiens, ChIP-Atlas target genes

Method: ChIP-seq peaks within 1 kb of the transcription start site, averaged over public experiments; at most 1,000 genes are listed

Genes ranked by mean peak score (1000):
RIMOC1, ING3, NUF2, MTREX, DHX29, NADK2, ARRDC4, ZNF286A, LRRIQ3, FPGT-TNNI3K, FPGT, COX7C, XRCC5, STAT3, FAM227B, DTWD1, CYCS, YIPF5, KCTD16, PGM2L1, ENSA, TMEM267, VTA1, NMBR, ZCCHC9,
STARD4, ERCC5, ACADM, MTF2, XKR9, LACTB2, DIAPH1, RC3H2, RPE, PTCD3, POLR1A, MRPS30, CTNNBL1, CDKAL1, BRIP1, TFB2M, SPC25, CNST, CCDC90B, CD55, C5orf34, NSG2, NAPA, FAF1, RPL35A,
MAGOHB, DRC9, GOSR2, CLTC, TARS1, SMAP2, OXSM, NGLY1, MTMR2, MIA3, CRB1, MRPL45, BNIP1, ZC3H15, TSC1, RWDD1, KIFAP3, GFI1B, AQR, UBE2T, WDR36, TMTC3, RPL37, NUDCD1, IPO11,
CEP290, ZNG1E, ZNG1C, SLC19A2, CCDC34, TFG, POLR2M, NUDCD3, SH3RF2, PDE4DIP, MRPL37, CYB5R5, MRPL44, EIF3E, PIGK, RNF111, RAB14, OXCT1, KDM5A, GSN, DAD1, CCDC77, TPR, PIGF, ODR4,
NUP42, DRC8, DTD2, CRIPT, COX18, CEP295, ALG10B, ALG10, VAMP4, RSU1, POLG2, TRMO, TGFB2, RNF141, PRPF4, FBXO4, CDC26, WASL, TRAM1, RBMXL1, POLR1F, KYAT3, ITFG2, ILF3, C7orf25,
AGGF1, UQCRB, RBM28, LINS1, GARS1, ATAD1, ASNSD1, ASDURF, ASB7, PPP1R11, PPME1, MLH1, KLHL9, EPM2AIP1, C2CD3, CSNK1A1, BTF3, AMACR, ZNF318, NBPF1, MTRNR2L8, MTERF1, MFAP3, LIN7C, FAM114A2,
CHCHD3, RPL31, DDX1, BRIX1, BBS7, VPS8, TMEM106B, SMC2, SLC35A1, PTGS2, KITLG, DYNC1I2, AP3S1, TRMT10A, NOTCH2NLB, MTTP, HPS5, GTPBP10, GTF2H1, COMMD9, CBLL1, SERPINI1, POLA2, PDCD10, TMCO1,
RAD23B, POLK, KPNA5, EXO1, CERT1, UBL7, SKIC3, RPL37A, DCP1A, ARSK, UCHL5, TTI1, THAP5, RPRD1B, RO60, RAB5A, OCIAD1, NDUFA2, IK, EFHB, DNAJB9, DDX5, TSACC, TRMT1L, THUMPD3,
SWT1, SUB1, RGS2, RALA, OXNAD1, NDUFA9, DPH3, CCT3, AKAP3, TRIM68, TNPO1, CSTF1, AURKA, STARD3NL, RRN3, PUS7L, MOCS2, IRAK4, HAT1, BTBD8, ZNF624, ZNF518A, TMEM87A, SREK1IP1, RARS1,
OSER1, NXT2, NDUFS4, ITGB3BP, GANC, EFCAB7, DNAJC24, DCDC1, CWC27, ZNF76, FUBP1, DNAJB4, UTP15, THAP12, SPATA4, SENP8, RNF11, QTRT2, OSGEPL1, MYO9A, GVQW3, CCDC191, BASP1, ANKRA2, WASHC5,
TYW3, RPF2, PMPCB, PKN2, OSMR, NSMCE2, CRYZ, ZNF546, SLC30A5, SERP1, SECISBP2L, SCML1, NDUFC1, NAA15, MRPS14, MBTPS2, HSPE1-MOB4, HSPE1, HSPD1, EIF2A, CRY1, CACYBP, TTC32, TNPO3, SND1,
RACGAP1, NCSTN, NAT10, ICE2, EPS8, DROSHA, COPA, CASD1, C5orf22, WDHD1, TOPORS, TBPL1, SPDL1, SOCS4, TZMP1, SKP2, PCNX4, MNAT1, MGAT1, LMBRD2, GXYLT1, STRAP, NDUFS3, MARS2, KBTBD4,
INTS9, HMBOX1, CCT5, ATPSCKMT, YEATS4, TXNIP, TTC33, SRBD1, RICTOR, LZTFL1, LGR6, CEP128, TRIM37, TMEM69, THRAP3, TFB1M, SSBP1, SREBF2, PHF6, PEX2, OTUD6B, MRE11, MMUT, HPF1, GDAP1,
FAM174A, EIF3H, COA6, CENPQ, TSLIG2, ANKRD49, USP47, TCTA, SEM1, SCFD2, RTTN, RHOA, HERPUD1, EDEM2, TBC1D15, SLC24A1, SEC22B, RANBP3, PSMG1, PRRC2C, NOL11, KNTC1, INTS14, HIKESHI, FAM162A,
DMAP1, COMMD2, MIX23, SCAND1, NSA2, NDUFA5, HASPIN, GFM2, COX10, USP15, STT3B, SLC35B4, RTCB, PDCD6IP, MTPAP, EIF1AD, DUSP12, CEP126, BANF1, TENT2, SPEF2, RAPGEF6, PRKAA1, KLHDC10, FBXW2,
CCNI, CCNG2, ZNF622, XRRA1, SPCS2, SPATA17, SMG7, SH3GLB1, RAE1, NUP107, MRPS23, MRPL48, MIS18A, ICE1, HBP1, GPATCH2, FAM117B, AGBL3, SF3B5, SEPSECS, SDCCAG8, POLR1E, NPTN, MIS12, KLHL7,
DERL2, CEP170, ZNF35, ZNF200, TUBE1, TRMT5, SYNPO2, STRN3, SREK1, SLC38A6, RNPC3, POLI, NUP214, NCKAP5L, MED23, INSIG2, FAM229B, EXOC1, DECR1, CENPC, CBLB, C10orf88, AP4S1, ANKRD36, ADAR,
ZNF830, ZNF79, SKAP2, PINX1, PCLO, NEK9, MTPN, LUZP6, INTS4, ERI1, DDX39B, CCT6B, WASHC4, WARS2, RBM26, PPWD1, FASTKD2, CENPK, BBS10, ZNF300, TXNRD1, SASS6, POLR3H, MIER1, JRKL,
GTF2H5, FANCD2, DNAI4, DDX52, CROT, CCDC82, CCDC146, SPATC1L, SF3B4, RPS23, CHMP7, C15orf40, ATP6AP1L, ATAD5, ARGLU1, ALG8, ZMPSTE24, TM9SF2, SNRPF, RABIF, HIBCH, FCHO2, COG2, CCDC150, BBS12,
TEX10, SRP19, RRP15, MORF4L2, INTS13, FGFR1OP2, CLDN12, CFAP69, UTP25, USP37, TRMT61B, SRFBP1, RAB3GAP2, MTRR, LIN9, INTS7, HNRNPA0, FBXO38, FASTKD3, TSLIG3B, DTL, CNOT9, ANKRD42, THOC3, RAD50,
PTTG1, PSMD6, METTL18, CHD1, FIRRM, ZBTB6, WDR75, TMEM17, SUCO, RMI1, RAB23, POT1, PIGBOS1, PIGB, ISY1-RAB43, ISY1, HNRNPK, HNRNPD, HMGB2, EMC2, DNAJC16, DNAH7, DCTN4, CHMP2B, CETN3,
CDH12, CALU, ARMC8, TSFM, TIMMDC1, SRSF11, RPL26L1, PLSCR2, MARCHF7, GPHRB, ATG16L1, ZNF543, ZFAND1, TDG, NUTM2E, IWS1, GADD45A, DST, CSNK1G3, CRY2, ZCWPW2, THADA, PGGT1B, NIPBL, ETFBKMT,
CEP192, CCT8, C2orf42, AZI2, ATP2C1, ARL4A, UBQLN1, RECQL, PTPN4, PLD3, PHOSPHO2, OARD1, NFYA, MRPS18C, MRPS18B, INTS12, HELQ, GSTCD, GOLT1B, DPH5, CREBZF, CFAP210, C19orf47, ATP5F1E, ZNF384,
TTC23L, TMX3, TMEM60, TMEM161B, RAB11A, PUM2, PHTF2, MRPL17, LDHB, KIF15, KIAA1143, FBXO30, CCDC102B, ZC2HC1C, YIPF3, USPL1, UBXN4, UBN2, THAP9, TEX9, SRD5A1, SMURF2, SEC31A, PPIP5K2, POLR1C,
PDE4D, LEPROT, LEPR, HMGB1, GIN1, DNAJC9, CHORDC1, CDC7, ZNG1F, ATF2, ACYP1, ACTR8, ZBTB8A, VWDE, TSEN15, SLC25A32, RBM5, MZT1, MKLN1, KLHL20, GAS2L3, FSIP1, EXOG, DPH6, DCAF13,
BORA, VCPIP1, UTP23, TMED7-TICAM2, TMED7, SLF1, RAD52, RAD21, RAB3C, PPP1R12B, PLEKHM3, NDUFB4, MAP3K7, KIAA0825, DMTF1, CENPE, C8orf44-SGK3, STAG1, RMND1, PIBF1, PEX12, NOTCH2, NFX1, MPHOSPH6, KHDRBS1,
IL1RAP, HEXA, HARS2, HARS1, GNAI3, EXOC5, DIS3, CYP51A1, DCPH1, ARF4, AP5M1, VPS13B, UBAP2L, TMED5, PNPLA8, PMS1, PIK3R3, ORMDL1, HMGCR, H2BC15, H2AC15, GTF2H2C, GTF2H2, CTR9, CD164,
CCDC18, LTAP1, ARHGEF7, ZGRF1, ZCRB1, ZBED8, SP3, RSL24D1, PPHLN1, MRPL33, MAD2L1, LARP7, HINT3, GTF2F2, FBXO22, AP3S2, ADNP, ZNF451, ZMYM1, STX16, PDCD6, NSRP1, MFSD1, HDHD2, GOLGA5,
G2E3, DNTTIP2, ATP6V1H, ARL6IP1, AOPEP, TTLL5, TATDN3, SLC3A2, POLR3B, PITPNB, PDHX, PCM1, NT5C3A, NSL1, NFE2L2, NAMPT, MYNN, MPC2, MAGOH, LSM5, GTF2H2C_2, ERG28, DR1, DCAF6, CLN3,
CDK5RAP2, BCAS2, APIP, ZSCAN9, ZFP69B, SDHA, RPP14, NDUFV2, NDUFAF2, NDC80, MINDY2, METTL4, LRRC40, HTD2, GNG11, ERCC8, ELP3, CTH, CCDC127, ARHGAP5, SLC7A11, RPS6, ROPN1L, ERCC4, EPG5,
EPC1, CLASP2, ZSCAN30, ZNF23, VPS45, VPS37A, TRMT10C, TMX1, THBS4, SGMS2, SGCE, SETDB1, SELENOK, SDHAF3, RGL1, POU2F1, PMF1-BGLAP, PMF1, PEG10, PAIP1, NET1, MTX3, MRPL22, MMAA, GUF1,
GOLGB1, FAM24B, ZBED11, DNAJC10, CNOT7, ARRDC3, ARPC5, SLC31A1, PEX3, NUP54, KDM3A, INO80C, IFNAR1, GAS1, FRA10AC1, FKBP15, DDX11, CAPZA2, ADRB2, ADAT2, ZNF184, WDTC1, VPS35, UTP18, TMEM59,
SSBP2, RBIS, PRC1, PELO, MBTD1, ITGA1, GOPC, FAM161B, COX16, COQ6, CIPC, ATG4C, YTHDC1, UTS2B, USP20, UNC50, SGO2, RPS3, RLF, POR, METTL2B, LIG4, HBS1L, EMSY, CUTC,
COX15, COA5, CDKN2B, CDK11A, CCDC50, C9orf78, BUB1B, ABHD13, ZNF782, SYNRG, SHOC2, RPL5, RAP2A, PSMB7, PEAK1, MTLN, LSG1, HMGCS1, HMG20A, GALK2, ATOSA, DHX34, COPS2, CCDC88A, BBIP1,
YBX1, SLC35A3, SLC1A4, SIKE1, PPP1R15B, OTUD7B, NUP35, MYBL1, MED17, ZNG1A, WDR7, TMEM186, PSME3, PSMD11, PMM2, PAK1IP1, NOTCH2NLC, MPHOSPH10, MCEE, GPHRA, FH, CCDC174, C6orf52, APC, ZNF780A,
ZNF189, ZBTB43, VEPH1, UFL1, TTK, TRPS1, DYNLT2, SNRPC, RETREG1, RBM18, PPIL1, PHIP, OBI1, MRRF, MRPL50, METTL15, KIF18A, KDM4D, HUS1, H4C12, FANCL, FAM133B, ERMARD, CWC15, CCDC59,
C1D, BICC1, BCKDHB, ANKAR, YTHDC2, USP53, TSNAX, SUPV3L1, STXBP3, SLC30A7, RTF2, RPAP2, LSM8, GTF2B, GTF2A1, GLMN, EXTL2, CSDE1, ZNF547, VPS33A, UMAD1, TTC17, TRAPPC2B, SMIM15, SETD9,
RBM45, PLCXD2, PIGM, PALMD, IL15, EEF1G, DENND4A, DCLRE1B, CAT, CACNA2D1, AP4B1, ZBED5, WBP4, REXO5, PAPOLA, NEURL4, LIFR, HDAC6, ERI2, ELF1, DLD, DARS2, CEP350, CENPL, ASCC3,
ZNHIT6, ZCCHC8, TIMM23, TDRD3, POLR2J3, PIKFYVE, PDAP1, OSGEP, NFIB, EXOSC3, ZNG1B, BUD31, BCL10, APEX1, SEC24A, PSMD7, PALB2, NEK11, MATCAP2, IQCH, GAR1, DCTN5, CTNNB1, CTDSPL2, ASTE1,
ARL15, ABT1, AAGAB, VIRMA, TTF2, TAF1D, SLC36A4, RPS20, RABGAP1, LLPH, LARP4, KLHL12, FAT4, DDX59, CDC73, BKGD, ABI2, ZEB1, USP45, UBR1, TSTD2, TRAPPC3, TRAF6, TMEM209, SRSF2
